Set: phospholipid biosynthetic process
Species: Homo sapiens
Database: Harmonizome dataset GO Biological Process Annotations 2023
Description: The chemical reactions and pathways resulting in the formation of phospholipids, any lipid containing phosphoric acid as a mono- or diester. (Gene Ontology, GO_0008654)
Link: http://amigo.geneontology.org/amigo/term/GO_0008654
Set type: biological process
Association: gene-biological process associations from curated gene annotations
Measurement: association by literature curation

Genes (28):
FAR1, AGPAT5, DOLPP1, SPHK2, PCYT2, AGPAT3, IDI2, OSBP, PIP5K1A, DHDDS, SAMD8, FITM1, DOLK, CLN3, FITM2, SGMS2, SRD5A3, NUS1P3, HDHD5, SGMS1, MBOAT1, ABCA8, FADS1, AGPAT4, VAPA,
IDI1, FDPS, LPCAT1
